immunodeficiency 31B
Caenorhabditis elegans, Alliance of Genome Resources disease annotations

A primary immunodeficiency disease characterized by impaired cellular responses to interferons A, B, and G resulting increased susceptibility to mycobacteria, Salmonella, and viruses that has material basis in homozygous or compound heterozygous mutation in the STAT1 gene on chromosome 2q32.2.

Identifier: DOID:0111944
Synonyms: IMD31B; IMMUNODEFICIENCY 31B, MYCOBACTERIAL AND VIRAL INFECTIONS, AUTOSOMAL RECESSIVE; predisposition to severe viral infection due to STAT1 deficiency; STAT1 deficiency, autosomal recessive; susceptibility to viral and mycobacterial infections due to STAT1 deficiency
Parent terms: is a autosomal recessive disease; is a primary immunodeficiency disease; is a Mycobacterium Infections; is a viral infectious disease
Evidence codes: IEA electronic annotation

Associated genes (1):
- sta-1 (Signal transducer and activator of transcription 1): implicated via orthology, IEA based on STAT1 (Hsa)
